protein localization to chromosome
Homo sapiens, Harmonizome dataset GO Biological Process Annotations 2023

Any process in which a protein is transported to, or maintained at, a specific location on a chromosome. (Gene Ontology, GO_0034502)

Link: http://amigo.geneontology.org/amigo/term/GO_0034502
Set type: biological process
Association: gene-biological process associations from curated gene annotations
Measurement: association by literature curation

Genes (41):
- BOD1 (biorientation of chromosomes in cell division 1)
- TERF2IP (TERF2 interacting protein)
- PLK1 (polo like kinase 1)
- IFFO1 (intermediate filament family orphan 1)
- XRCC5 (X-ray repair cross complementing 5)
- MMS22L (MMS22 like, DNA repair protein)
- PINX1 (PIN2 (TERF1) interacting telomerase inhibitor 1)
- ATR (ATR checkpoint kinase)
- HASPIN (histone H3 associated protein kinase)
- SLF2 (SMC5/6 complex localization factor 2)
- TERF2 (telomeric repeat binding factor 2)
- RPA1 (replication protein A1)
- RAD21 (RAD21 cohesin complex component)
- CHMP7 (charged multivesicular body protein 7)
- MRNIP (MRN complex interacting protein)
- TNKS (tankyrase)
- SLF1 (SMC5/6 complex localization factor 1)
- XRCC4 (X-ray repair cross complementing 4)
- MCM9 (minichromosome maintenance 9 homologous recombination repair factor)
- ESR1 (estrogen receptor 1)
- SIRT6 (sirtuin 6)
- PARP1 (poly(ADP-ribose) polymerase 1)
- APLF (aprataxin and PNKP like factor)
- PARP3 (poly(ADP-ribose) polymerase family member 3)
- LEMD2 (LEM domain nuclear envelope protein 2)
- TINF2 (TERF1 interacting nuclear factor 2)
- CTCF (CCCTC-binding factor)
- RB1 (RB transcriptional corepressor 1)
- ZMYND8 (zinc finger MYND-type containing 8)
- RPA2 (replication protein A2)
- LEF1 (lymphoid enhancer binding factor 1)
- TONSL (tonsoku like, DNA repair protein)
- ACD (ACD shelterin complex subunit and telomerase recruitment factor)
- MSH2 (mutS homolog 2)
- TPP1 (tripeptidyl peptidase 1)
- FAM47E (family with sequence similarity 47 member E)
- CENPA (centromere protein A)
- ATRX (ATRX chromatin remodeler)
- TNKS2 (tankyrase 2)
- MCM8 (minichromosome maintenance 8 homologous recombination repair factor)
- WAPL (WAPL cohesin release factor)
